HOXD10 (homeobox D10)
Homo sapiens, ChEA3 tissue library, liver

Content: genes co-expressed with the factor in samples of this tissue

Co-expressed genes (300):
HOXD11, ULBP1, HOXD8, HOXD13, HOXA11, HOXD3, HOXA5, VEGFC, HOXA10, CALU, HOXD9, HOXA9, AKAP12, APCDD1L, LBX1, UNCX, TMEM158, LRCH2, HOXA7, KIF5B, CCDC140, CD109, PAX3, SGCB, ITGB1,
SP9, SERPINE1, GALNT1, LAMA4, PDLIM4, RAX, NCR3LG1, VIM, ADAMTS18, LOX, METRNL, COL8A2, TPM4, LUZP1, SCARA3, FJX1, STC1, TRPC3, BHLHE23, SLFN11, POGLUT3, RAI14, GPR176, NRIP3, TXNDC5,
CAVIN1, COL4A2, ENO1P4, GPR161, SV2A, E2F7, DZIP1, PCDH10, CAVIN3, NKX3-2, APLN, CLIC4, FLT1, EEF1A1, RP11-101E3.5, SLC6A6, POPDC1, NPTX1, KIF20A, MMRN1, MYOF, MESTP3, CRIM1, EVX2, NCS1,
P3H3, TWIST2, CTNNA1, VWF, HRH1, HOXA6, CEP55, RP11-331F4.4, SPOCK1, LOXL2, ACVRL1, TRIO, ASNS, RP11-382A20.3, CNIH2, SEPTIN2, NBL1, PAM, C2orf78, RASSF8, NXN, COL11A1, BCAR1, MICB, ULBP2,
ADAM9, RGS20, EDIL3, GSDME, SCRN1, MTHFD2, LGALS1, AXL, PTPN14, STC2, RASD2, AFAP1, PTX3, IRX4, GLCE, RCN3, TGFB1, SNAPC1, TUBB6, PRDM8, SLC7A11, SWAP70, MYH9, IKBIP, SYDE1,
INA, R3HDM2P1, CBL, GJC1, FEZF1, MEST, EPAS1, CHRM4, GLS, MB21D2, EFEMP2, DCHS1, CEP170, ABL1, POLR3D, FKBP9, FBN2, ECE1, SCUBE3, SCARF2, CD44, SLC4A7, IQGAP1, TRIM49D2, RP11-707E21.1,
WDR47, TRPC1, LRRC8C, ARSJ, TGFB1I1, GNG12, AK5, CAMSAP2, MMP16, SAMD8, HOMER3, NAV1, MMRN2, SMURF2, FRMPD4, EPB41L3, CYP26C1, CKAP4, BBS7, HSPG2, KIAA0408, EN2, WLS, HSPD1P16, AP2B1,
MYO5A, MAP4, OSR2, IL31RA, SHOX2, FOXC2, RP11-726G23.10, GLIS1, MTHFD1L, GJA3, DESI2, RAB23, OLIG2, CAV1, CRYBG3, FKBP14, GNAI2, TFPI2, TNFRSF10D, CNTNAP1, ADAMTSL1, CYFIP1, CPT1C, LRP11, NCKAP1,
FOXD1, MARCHF4, HOXD4, PLOD2, LHX6, TRIM36, HPCAL4, SPATS2, HMSD, ACTR3P2, KBTBD11-OT1, TMEM35A, CH17-296N19.1, SLC6A8, DLX2, RPS20P31, TRPA1, VPS35, GNB1, DENND5A, CAMK1G, EGFL7, WFDC13, RBMS2, DNAJC18,
CDH13, COL4A1, FN1, INSM1, FKBP10, GPR173, IQGAP3, TINAGL1, SMAD7, TPM2, PFKP, NYAP1, EHD4, SACS, FOXF1, GLG1, P4HA3, MECOM, SLC25A24, PLP2, RECQL, CDX1, TNPO1, PTPN1, GARS1,
NKX2-4, TULP3, TRAM2, SHISA8, PHF19, SMS, PYGO1, AC005105.2, PRKD3, SFXN3, ESYT2, SLC6A15, PRC1, ITGA2, NUDCD1, TRIM49D1, STK24, CSNK1E, CORO2B, ABCA3, NKX6-1, HOXC8, PARVA, CBARP, SPIRE1,
DYNC1I2, CSDE1, MXRA7, DEGS1, AKT3, LCE2A, KCNK2, SASH1, SMAD3, MMP2, ELAPOR2, TUSC3, CCNY, HOXB4, WDFY1, BMP6, CTNNAL1, EXT2, PROCR, GNA11, STK39, SLC32A1, LAMC1, DDR2, HDLBP
